# PD180059

Organism: Homo sapiens
Source: Probes & Drugs

Targets (10):
- CHRNB4 (cholinergic receptor nicotinic beta 4 subunit): cellular pActivity 8.41
- CHRNA1 (cholinergic receptor nicotinic alpha 1 subunit): cellular pActivity 8.19
- CHRNG (cholinergic receptor nicotinic gamma subunit): cellular pActivity 8.19
- CHRNB2 (cholinergic receptor nicotinic beta 2 subunit): cellular pActivity 7.38
- CHRND (cholinergic receptor nicotinic delta subunit): cellular pActivity 8.19
- CHRNA3 (cholinergic receptor nicotinic alpha 3 subunit): cellular pActivity 8.41
- SLC6A3 (solute carrier family 6 member 3): cellular pActivity 6.07
- SLC6A2 (solute carrier family 6 member 2): cellular pActivity 5.6
- CHRNA4 (cholinergic receptor nicotinic alpha 4 subunit): cellular pActivity 7.38
- CHRNB1 (cholinergic receptor nicotinic beta 1 subunit): cellular pActivity 8.19
